# phagocytic vesicle

Organism: Homo sapiens
Source: miEAA, miRPathDB GO Cellular component mature

microRNAs (14):
- hsa-miR-324-3p
- hsa-miR-152-3p
- hsa-miR-597-3p
- hsa-miR-124-3p
- hsa-miR-9-5p
- hsa-miR-130a-3p
- hsa-miR-4697-3p
- hsa-miR-95-5p
- hsa-miR-148a-3p
- hsa-miR-378a-3p
- hsa-miR-1287-5p
- hsa-miR-19a-3p
- hsa-miR-148b-3p
- hsa-miR-875-3p
